Gene list: HNT34
Species: Homo sapiens
Database: Harmonizome dataset Achilles Cell Line Gene Essentiality Profiles
Description: A immortal human blood cell line cell that has the characteristics: AML with Ph' chromosome and t(3;3)(q21;q26). Expressing EVI-1 and BCR/ABL mRNA. (Cell Line Ontology, CLO_0050982)
Set type: cell line
Association: gene-cell line associations by sensitivity of cell line to gene knockdown
Measurement: relative cell proliferation

Increased fitness (257):
SGCE, CHGA, CSF2RA, PLXNA4, SSB, TMPRSS11B, RASL11B, ZNF585A, CALCR, CRX, NLN, ANTXR1, TBL3, OR8A1, SPOCK3, SLC22A12, METAP1, RPL22, POP1, PGAP1, FAM120A, HSP90B1, SPRY4, WDR11, ITGAL,
SEMA6A, ZHX2, ZNF440, MOB4, EVX1, USP49, SOX7, ERCC6, ZNF620, TMED7, CACNA1F, SAMD4B, SDS, CCL5, MAP3K15, RACGAP1, IL1RAPL2, STK3, ZNF439, SOD1, CXCR3, MTREX, LOC256374, HDAC10, PFN1,
RPL23AP64, SFTPB, VN1R1, RNF39, UGDH, NUP54, SLC15A2, PPP1CA, SLC3A2, ENC1, RPSA2, ABL2, ENAH, MYO18A, EPS15L1, TMF1, CD207, POLE2, LSM2, ST3GAL3, ACTR2, XPNPEP3, USPL1, HEMK1, SLC18A2,
AGPAT5, SIRT5, CXCL2, SPTLC2, KCNJ11, EZR, DNAJB11, GSR, MBD1, IL10, EP300, LARGE1, LRP4, OCRL, COPS5, OR56B1, ZKSCAN1, TUBA1A, PRSS12, CLNS1A, RFC1, RHOT2, ATF7IP2, TNPO3, EIF2S2,
THBS1, PHLPP2, GNB1L, HMGCS1, GATAD1, CSAD, NEUROG2, FBXO21, BRAP, BMPR2, SSTR2, PPA1, GAPDHS, PHF11, ZNF41, THNSL1, CBX4, GFPT1, PAQR6, EPX, PVR, ARHGAP35, TIMM50, PRSS33, KAT14,
VTA1, CYP4A22, MBD2, PI4KB, MMP23A, LSM7, TFB1M, ARHGAP39, PRG3, PCLO, ZNF25, MED30, HSD17B12, AOX1, CCNB1, ZFP62, CD84, OR52L1, PNPLA6, PLCH1, LRSAM1, ATM, VPS13B, ABLIM3, JDP2,
DYNC1H1, PAFAH1B1, RBM22, ANK1, ABCC8, ZNF8, PCDHB11, PDHB, RALGAPA1, NCBP1, SYT7, LSM1, CBR3, ADSL, ERP44, MERTK, ZNF22, DARS1, DHPS, SRP9, GBA2, CTSG, MTHFD1L, NECTIN3, NDOR1,
IMMP1L, FGFR1, KCNH3, OR7C2, LBR, RASAL1, MEST, GLYCTK, AGBL3, GAL, ZNFX1, LY75, OVOL1, RNF20, RAB40B, SMU1, EIF4A1, HNRNPM, LRRK2, OR2T1, POLM, TASP1, USP18, PLSCR2, SLC25A20,
ARHGEF3, FZD9, COPE, SCAF11, SNRPB2, SULT4A1, BRSK2, RYBP, SENP3-EIF4A1, NECTIN2, EXO1, LAMP2, H3C10, IL12A, CIB3, TNPO2, POLR2E, SYT9, ADGRD1, ST13, AMDHD2, ACCS, DDX51, SRGAP2, DECR1,
UGCG, NFRKB, RBM26, PTAFR, OXSM, SLAMF1, TATDN2, EPM2A, KDM2A, ARHGAP26, RPSA, BTF3L4, ZNF571, COL11A1, SSX1, CEPT1, MMP23B, FOXD1, ZNF800, BTNL3, TGFB1, FGF21, HNRNPA1L2, HOXD11, NR1H2,
EIF3I, RPS11, QTRT2, DCLRE1C, RING1, PSMD5, PPP1R12B

Decreased fitness (223):
ZNF32, IL6R, PLK2, RHAG, PRDM10, GTF2I, PRICKLE1, AFP, HLX, H1-2, RNF145, EFEMP2, FRAT1, PBX2, KCNA1, GABRB3, ABL1, HSPA2, TMPRSS13, RNF181, OVCA2, IL12RB1, UBR1, DLG4, PHOX2A,
USP32, DNM1P46, ATP6V1D, TNP1, RAB11FIP3, ZNF273, ZNF707, CASK, PPP1R3A, NOTCH1, OTUD7B, NT5M, ZMIZ1, ELP3, PDK2, HTR1D, SNX29, MGAT2, SLC30A7, FN3K, OR4K17, GPR135, TSSK3, SOX4, RNASE4,
USP6, MXI1, OPN1LW, BMP8A, MYL7, CTSH, ACOX3, DGKH, CITED4, SGPP2, TSC22D3, LILRA4, ZFR, LYN, ZMYND11, HMGN1, ADRB3, ZNF500, RGS16, PTGFR, BCAT1, H2BC5, PTH2R, ANXA4, PCDHGA5,
GHSR, TGFBR2, LDLRAP1, ZRANB1, SPSB1, SOS1, ZNF610, ANP32B, PDCD1, INKA2, SLC6A16, TRNT1, MAB21L2, B4GALT2, PHPT1, RSAD1, GPR78, LDHA, TRIM23, PRKAR1A, STX5, GCNT2, SNAPC2, PTPN1, RABEP1,
MAP7D1, GPR22, LEFTY1, FGD4, KIR2DL4, FECH, MAST4, CISH, ERG, LPA, TULP4, PLPP1, CALML5, IL16, CARM1, THADA, U2SURP, RAB1B, SYT10, AK2, PLPP2, CACNB4, HMGCS2, WHR1, EOMES,
SHLD2, AMELX, ANAPC2, NUP153, PCDHGB1, SLC37A1, ARRB1, PTPN7, FBXO9, MGAT4C, MRM2, TSC2, CRELD2, STX19, ZNF195, SPATA8, S100A4, ADAMTS1, PCDHA11, ZNF497, CES1, ZNF560, TSLP, MYB, ALG6,
INMT, UBE2F-SCLY, CBLL2, CNOT7, ZFP36L2, S100A6, RPS6KL1, RAB5B, TIPRL, STK17B, MXD4, ST7, PIN1, RXRB, CDA, KLK4, INHBB, PLSCR3, CXCR2, TRIM24, OR1S2, HNRNPL, UQCRC2, CDK19, BMPR1A,
PIGK, CD248, KCNB2, ATP1A4, ADGRE5, GPM6B, SMARCA1, CNKSR2, RAB36, AGAP3, UBE2D1, BCKDHA, MMP19, CBFB, EGFL7, LAMP1, RGS17, LTB4R, FBH1, FXR2, KRTAP5-2, HERC1, UGT2B28, GNG7, BCR,
FOXR1, API5, OIT3, METTL14, USP1, F3, ZNF619, UCK1, PRDM4, ZNF773, STK17A, RNF13, POP7, BRIP1, WNT9B, CPB2, SPI1, NME3, RNF144A, TPK1, STAT5B, ERP29, DCP1A
